Compound: MC2590
Species: Homo sapiens
Database: Probes & Drugs

Targets (11):
- HDAC1 (histone deacetylase 1): biochemical pActivity 7.0
- HDAC10 (histone deacetylase 10): biochemical pActivity 7.15
- HDAC11 (histone deacetylase 11): biochemical pActivity 5.4
- HDAC2 (histone deacetylase 2): biochemical pActivity 6.81
- HDAC3 (histone deacetylase 3): biochemical pActivity 7.41
- HDAC4 (histone deacetylase 4): biochemical pActivity 5.56
- HDAC5 (histone deacetylase 5): biochemical pActivity 5.87
- HDAC6 (histone deacetylase 6): biochemical pActivity 7.82
- HDAC7 (histone deacetylase 7): biochemical pActivity 5.69
- HDAC8 (histone deacetylase 8): biochemical pActivity 7.33
- HDAC9 (histone deacetylase 9): biochemical pActivity 5.55
